# ZNF823 (zinc finger protein 823) (part 1 of 2)

Organism: Homo sapiens
Source: TFLink, small- and large-scale evidence

Targets (5994):
AAMDC AAMP AANAT AAR2 AARS2 AARSD1 AASDH AATF ABCA2 ABCA3 ABCA5 ABCA7 ABCB10 ABCB8 ABCC1 ABCD3 ABCD4 ABCF2 ABCF3 ABHD10 ABHD13 ABHD14A ABHD14A-ACY1 ABHD14B ABHD15
ABHD16A ABHD17B ABHD18 ABHD3 ABHD6 ABI1 ABITRAM ABL1 ABLIM2 ABR ABT1 ABTB2 ACAA1 ACACA ACAD8 ACAD9 ACADM ACADS ACADSB ACAP2 ACAT1 ACBD3 ACBD4 ACBD5 ACBD6
ACER1 ACIN1 ACLY ACO2 ACOT13 ACOT8 ACOX1 ACP2 ACP5 ACSL4 ACTA2 ACTB ACTL6A ACTL9 ACTMAP ACTN1 ACTN3 ACTN4 ACTR10 ACTR1A ACTR1B ACTR3 ACTR5 ACVR1 ACVR1B
ACY1 ADAM10 ADAM17 ADAM22 ADAM23 ADAM8 ADAM9 ADAMTS1 ADAMTS2 ADAMTS5 ADAMTSL4 ADAMTSL5 ADAP2 ADARB2 ADAT2 ADAT3 ADCY6 ADCYAP1R1 ADD2 ADGRB1 ADGRD1 ADGRE3 ADGRG1 ADGRG7 ADHFE1
ADIRF ADK ADO ADORA2A ADPRM ADPRS ADRA1A ADRM1 ADSS2 AEN AFF3 AFF4 AFG1L AFMID AFTPH AGA AGAP3 AGFG1 AGFG2 AGO2 AGPAT2 AGPAT3 AHCTF1 AHCY AHCYL1
AHCYL2 AHI1 AHNAK2 AHSA1 AHSA2P AIDA AIFM1 AIFM3 AIP AIPL1 AIRIM AJM1 AJUBA AK1 AKAP1 AKAP11 AKAP17A AKAP8 AKAP8L AKIRIN1 AKIRIN2 AKNA AKR1B1 AKR7A2 AKT2
ALAD ALAS1 ALDH16A1 ALDH1B1 ALDH3B1 ALDH4A1 ALDH5A1 ALDH6A1 ALDOA ALDOC ALG10 ALG11 ALG12 ALG14 ALG2 ALG3 ALG5 ALG6 ALKBH1 ALKBH2 ALKBH3 ALKBH4 ALKBH6 ALOX5 ALOXE3
ALS2 ALX4 ALYREF AMACR AMBP AMBRA1 AMDHD2 AMER1 AMN1 AMPD3 ANAPC16 ANAPC2 ANAPC5 ANG ANGPTL6 ANK2 ANKFY1 ANKHD1 ANKHD1-EIF4EBP3 ANKLE1 ANKLE2 ANKRD10 ANKRD13A ANKRD13C ANKRD13C-DT
ANKRD17 ANKRD18A ANKRD18B ANKRD2 ANKRD23 ANKRD24 ANKRD26 ANKRD33B ANKRD39 ANKRD40 ANKRD46 ANKRD52 ANKRD54 ANKS1A ANO6 ANO8 ANP32A ANTXR1 ANXA11 ANXA2R ANXA7 AOPEP AP1S1 AP2A1 AP2M1
AP3B1 AP3M1 AP3M2 AP3S1 AP4B1 AP4E1 AP4M1 AP5B1 AP5S1 AP5Z1 APAF1 APBA1 APBA3 APBB3 APC APC2 APEH APEX1 API5 APIP APMAP APOBEC3H APOBR APOC2 APOE
APOL6 APOLD1 APOM APOO APPL1 APRT APTX AQP11 AQP5 AQP6 AQR ARAF ARAP1 ARF1 ARF3 ARF4 ARF6 ARFGAP1 ARFGAP2 ARFGEF2 ARFIP1 ARFRP1 ARG2 ARHGAP1 ARHGAP21
ARHGAP22 ARHGAP26 ARHGAP30 ARHGAP45 ARHGDIA ARHGDIB ARHGEF1 ARHGEF12 ARHGEF16 ARHGEF17 ARHGEF19 ARID1A ARID1B ARID2 ARID3A ARID3B ARID4B ARID5B ARIH1 ARIH2 ARK2N ARL1 ARL10 ARL11 ARL14EP
ARL15 ARL16 ARL2BP ARL3 ARL4A ARL5B ARL6IP1 ARL6IP5 ARL6IP6 ARL8B ARMC1 ARMC10 ARMC12 ARMC6 ARMC7 ARMC9 ARMH1 ARMH3 ARNT ARPC1A ARPC1B ARPC2 ARPC4 ARPC4-TTLL3 ARPC5
ARPC5L ARRB1 ARRB2 ARRDC2 ARRDC3 ARSK ART4 ARV1 ARVCF ASB16 ASB2 ASB6 ASB7 ASCC2 ASCC3 ASCL1 ASF1A ASF1B ASH1L ASIC3 ASL ASMTL ASNS ASPH ASPHD1
ASPHD2 ASPM ASS1 ASTL ASXL1 ASXL2 ATAD2 ATAD2B ATAD3A ATAD5 ATF6 ATF6B ATF7-NPFF ATG13 ATG14 ATG16L2 ATG2A ATG2B ATG3 ATG4B ATG4C ATG5 ATIC ATL2 ATL3
ATMIN ATN1 ATOSB ATP11A ATP13A1 ATP13A2 ATP13A4 ATP1B3 ATP23 ATP2A3 ATP2B1 ATP2B4 ATP5F1D ATP5F1E ATP5IF1 ATP5MC1 ATP5ME ATP5MF-PTCD1 ATP5MK ATP5PD ATP6AP1L ATP6V0A1 ATP6V0A2 ATP6V0D1 ATP6V0E2
ATP6V1A ATP6V1B2 ATP6V1F ATP6V1G1 ATP6V1G2-DDX39B ATP7B ATP8B3 ATP8B4 ATPAF2 ATR ATRAID ATRIP ATRN ATRX ATXN1 ATXN1L ATXN2 ATXN2L ATXN3 ATXN7 ATXN7L3 AUNIP AUP1 AURKA AURKAIP1
AVPI1 AVPR2 B2M B3GALNT2 B3GALT4 B3GALT6 B3GAT3 B3GNT2 B3GNT3 B4GALT1 B4GALT5 B4GALT7 B4GAT1 B9D1 B9D2 BAD BAG1 BAG4 BAG6 BAHCC1 BAK1 BAP1 BAP18 BARHL1 BATF
BATF2 BAX BAZ1B BBIP1 BBLN BBOF1 BBS1 BBS10 BBS7 BCAM BCAR3 BCAS4 BCAT2 BCCIP BCDIN3D BCKDHA BCL11B BCL2L1 BCL2L12 BCL2L2 BCL3 BCL6 BCL6B BCL9 BCL9L
BCLAF1 BCR BDP1 BET1L BFAR BHLHE23 BHLHE40 BHLHE41 BICDL1 BICRAL BIN3 BIRC3 BIRC5 BIRC6 BKGD BLCAP BLM BLMH BLOC1S1 BLOC1S2 BLOC1S3 BLOC1S4 BLOC1S5 BLOC1S5-TXNDC5 BLOC1S6
BLVRB BMAL2 BMF BMPR2 BMS1 BNIP1 BNIP2 BNIP3 BNIP3L BOD1 BOD1L1 BOLA1 BORCS7 BORCS7-ASMT BORCS8 BPTF BRCA1 BRCA2 BRCC3 BRD2 BRD3 BRD3OS BRD4 BRD9 BRF2
BRINP3 BRK1 BRMS1 BRPF1 BRPF3 BRSK1 BRWD3 BSCL2 BSND BST2 BTAF1 BTBD19 BTBD2 BTBD6 BTBD7 BTF3 BTF3L4 BTG1 BTG2 BTRC BUB1 BUB1B BUD13 C10orf143 C11orf24
C11orf68 C11orf86 C11orf91 C11orf98 C15orf40 C15orf62 C16orf46 C16orf54 C18orf32 C19orf25 C19orf38 C19orf47 C19orf48P C19orf73 C19orf81 C1orf159 C1orf174 C1orf232 C1orf50 C1orf54 C1QTNF6 C1RL C2 C20orf144 C21orf58
C21orf91 C22orf23 C22orf46P C2CD2 C2CD3 C2CD5 C2orf15 C2orf42 C2orf68 C2orf76 C2orf81 C2orf92 C3orf18 C3orf38 C4orf46 C5orf15 C5orf22 C5orf34 C5orf47 C5orf63 C6orf120 C6orf47 C6orf52 C6orf62 C8G
C8orf58 C8orf76 C9orf40 C9orf72 C9orf85 CA11 CA14 CA9 CAB39 CABIN1 CABLES2 CABP4 CACNA2D1 CACNG1 CACNG7 CACTIN CACYBP CAGE1 CALB2 CALCOCO2 CALM1 CALM2 CALM3 CALR CAMK2D
CAMK2G CAMKMT CAMLG CAMSAP1 CAMSAP2 CAMTA1 CAMTA2 CAND1 CAND2 CANT1 CANX CAP1 CAPG CAPN10 CAPN12 CAPN15 CAPN2 CAPN7 CAPRIN1 CAPRIN2 CAPS2 CAPZB CARD10 CARD11 CARD19
CARD6 CARF CARHSP1 CARM1 CARMIL1 CARNMT1 CARS1 CARS2 CASK CASKIN2 CASP10 CASP7 CASP8 CASP9 CASTOR1 CAT CATSPERD CATSPERG CAVIN3 CBFA2T2 CBFA2T3 CBFB CBLL1 CBLN3 CBX1
CBX2 CBX3 CBX4 CBX5 CBX6 CBX7 CBX8 CBY3 CC2D1A CC2D1B CC2D2B CCAR1 CCAR2 CCDC102B CCDC106 CCDC107 CCDC117 CCDC121 CCDC124 CCDC125 CCDC127 CCDC13 CCDC134 CCDC137 CCDC138
CCDC14 CCDC15 CCDC150 CCDC157 CCDC163 CCDC171 CCDC174 CCDC194 CCDC24 CCDC25 CCDC33 CCDC42 CCDC43 CCDC57 CCDC59 CCDC6 CCDC61 CCDC69 CCDC7 CCDC71 CCDC77 CCDC78 CCDC83 CCDC85A CCDC85B
CCDC85C CCDC86 CCDC88A CCDC88C CCDC92 CCDC93 CCDC97 CCER2 CCHCR1 CCL22 CCL25 CCL27 CCN3 CCNA2 CCNB1 CCNB1IP1 CCND2 CCNE1 CCNF CCNH CCNI CCNI2 CCNJL CCNK CCNL2
CCNT1 CCNT2 CCNYL1 CCR7 CCSER2 CCT2 CCT3 CCT4 CCT6A CCT6B CCT7 CD164 CD19 CD248 CD274 CD28 CD2BP2 CD38 CD40 CD46 CD48 CD53 CD55 CD58 CD59
CD63 CD70 CD72 CD74 CD79A CD79B CD83 CD8A CD99 CDC14B CDC20 CDC25A CDC25C CDC26 CDC34 CDC42EP4 CDC42SE1 CDC73 CDCA2 CDCA4 CDCA5 CDCA7 CDCA8 CDCP2 CDH17
CDH24 CDHR1 CDIN1 CDK1 CDK13 CDK17 CDK2 CDK2AP2 CDK4 CDK5RAP1 CDK6 CDK7 CDK9 CDKAL1 CDKL3 CDKL4 CDKN1C CDKN2AIP CDKN2C CDKN2D CDKN3 CDS2 CDV3 CEACAM16 CEBPB
CEBPD CEBPE CEBPZ CELF1 CELSR2 CELSR3 CENATAC CENPB CENPL CENPP CENPS CENPU CENPW CEP104 CEP131 CEP135 CEP152 CEP164 CEP170 CEP19 CEP250 CEP290 CEP350 CEP43 CEP57
CEP72 CEP76 CEP85 CEP89 CEP97 CEPT1 CERS4 CES2 CETN2 CETN3 CFAP126 CFAP157 CFAP184 CFAP20 CFAP298 CFAP298-TCP10L CFAP299 CFAP300 CFAP410 CFAP418 CFAP52 CFAP53 CFAP54 CFAP58 CFAP61
CFAP69 CFAP97 CFD CFDP1 CGAS CGGBP1 CGRRF1 CH25H CHAC1 CHAF1A CHAMP1 CHCHD1 CHCHD10 CHCHD4 CHCHD6 CHCHD7 CHCT1 CHD1 CHD1L CHD4 CHD6 CHD8 CHD9 CHERP CHFR
CHI3L2 CHIT1 CHKA CHKB-CPT1B CHLSN CHML CHMP1B CHMP2A CHMP3 CHMP4A CHMP4B CHP1 CHPF CHRAC1 CHRNA5 CHST12 CHST13 CHST2 CHST7 CHSY1 CIAO1 CIAO2A CIAO2B CIAPIN1 CIART
CIB1 CIB2 CIB3 CIBAR2 CILK1 CILP2 CIMAP3 CIMIP5 CINP CIPC CIRSR CISD2 CISH CITED2 CITED4 CKAP5 CKLF CKLF-CMTM1 CKM CKS1B CKS2 CLASP1 CLASRP CLBA1 CLCC1
CLCN2 CLCN6 CLDND1 CLEC16A CLEC17A CLEC4G CLEC7A CLHC1 CLIC1 CLIC3 CLIC4 CLK1 CLMB CLN3 CLNS1A CLPP CLPTM1L CLPX CLSTN1 CLTA CLTB CLTC CLU CLVS2 CLYBL
CMC1 CMPK1 CMTM8 CMTR1 CNBD2 CNBP CNIH1 CNIH4 CNN2 CNNM2 CNNM3 CNNM4 CNOT1 CNOT10 CNOT11 CNOT3 CNOT4 CNOT6 CNOT6L CNOT8 CNOT9 CNP CNPPD1 CNPY4 CNR2
CNST CNTFR CNTNAP1 CNTRL CNTROB COA4 COA5 COA6 COA7 COA8 COG1 COG2 COG3 COG4 COG6 COG7 COL12A1 COL13A1 COL16A1 COL6A1 COL7A1 COMMD1 COMMD2 COMMD6 COMMD8
COMMD9 COMP COMTD1 COP1 COPA COPB1 COPE COPG1 COPS2 COPS6 COQ10B COQ2 COQ3 COQ4 COQ8B COQ9 CORO1C CORO2A COTL1 COX10 COX11 COX15 COX16 COX17 COX18
COX20 COX5A COX5B COX6A1 COX6B1 COX8A COXFA4 COXFA4L2 COXFA4L3 CPAP CPEB2 CPEB3 CPEB4 CPLANE2 CPNE1 CPNE2 CPNE5 CPNE7 CPNE8 CPNE9 CPOX CPPED1 CPSF1 CPSF2 CPSF3
CPSF4 CPSF6 CPSF7 CPTP CRABP2 CRAMP1 CRAT CRB2 CRBN CREB1 CREB3 CREB3L4 CREBBP CREBL2 CRELD1 CRHR2 CRIPAK CRIPT CRK CRKL CRLF1 CRLF3 CRTC1 CRTC2 CRTC3
CRY1 CRYBG3 CRYL1 CS CSE1L CSF2RB CSK CSKMT CSNK1E CSNK1G1 CSNK1G2 CSNK1G3 CSNK2A1 CSNK2A2 CSNK2B CSRNP1 CSRNP2 CSRP1 CSTF1 CSTF2 CSTF2T CT62 CTBS CTC1 CTCF
CTDNEP1 CTDP1 CTDSP1 CTDSP2 CTDSPL2 CTF1 CTH CTIF CTNNBIP1 CTNNBL1 CTNS CTSC CTSO CTSW CTSZ CTTN CTU2 CTXND1 CUEDC1 CUEDC2 CUL2 CUL3 CUL5 CUL9 CUX1
CWF19L2 CXCL8 CXCR3 CXCR4 CXCR6 CXorf38 CXXC4 CYB561D1 CYB5A CYB5D1 CYB5D2 CYB5R3 CYBA CYCS CYLD CYP1A1 CYP20A1 CYP2E1 CYP2U1 CYP2W1 CYP46A1 CYP4F12 CYP4F22 CYP4F3 CYP4F8
CYP4V2 CYREN CYSRT1 CYTH1 CYTH2 DAAM1 DAB1 DACT3 DAD1 DAGLA DAGLB DAND5 DAO DAP DAPK3 DAPP1 DARS1 DAXX DAZAP1 DBF4B DBI DBN1 DBNL DBP DBR1
DCAF1 DCAF15 DCAF17 DCAF4 DCAF5 DCAF7 DCAF8 DCAKD DCLRE1A DCLRE1B DCP1A DCP1B DCPH1 DCTD DCTN1 DCTN5 DCTPP1 DCUN1D2 DCUN1D3 DDA1 DDB2 DDHD1 DDI2 DDIT3 DDIT4
DDOST DDX10 DDX18 DDX19A DDX20 DDX27 DDX31 DDX39A DDX3X DDX42 DDX46 DDX47 DDX49 DDX50 DDX51 DDX54 DDX55 DDX6 DEF6 DEK DELE1 DEMA1 DENND3 DENND4A DENND4B
DENND4C DENND6A DENND6B DENR DEPDC1B DEPP1 DEPTOR DESI1 DET1 DEXI DFFA DFFB DGAT1 DGCR6L DGCR8 DGKA DGKD DGKE DGKI DGKQ DGKZ DHCR7 DHDDS DHPS DHRS1
DHRS13 DHRS3 DHTKD1 DHX15 DHX29 DHX33 DHX34 DHX35 DHX57 DHX8 DHX9 DIAPH1 DIAPH2 DIDO1 DIMT1 DIP2A DIPK1A DIPK2A DIRAS1 DLG2 DLGAP4 DLL1 DLL3 DLL4 DLST
DMAC2 DMAP1 DMRTA2 DMWD DNAAF10 DNAAF3 DNAAF6 DNAAF8 DNAI4 DNAI7 DNAJA1 DNAJB1 DNAJB11 DNAJB2 DNAJB4 DNAJB5 DNAJC1 DNAJC13 DNAJC16 DNAJC17 DNAJC2 DNAJC21 DNAJC22 DNAJC24 DNAJC25
DNAJC25-GNG10 DNAJC27 DNAJC30 DNALI1 DNASE1 DNASE1L1 DNASE1L2 DNASE1L3 DNASE2 DNLZ DNM1 DNM2 DNMT1 DNMT3A DNMT3B DNTTIP1 DOCK2 DOCK4 DOCK7 DOCK9 DOK4 DOLK DOLPP1 DONSON DOP1A
DORIP1 DOT1L DPCD DPF2 DPH1 DPH3 DPH6 DPH7 DPM1 DPM3 DPP3 DPP4 DPP7 DPP8 DPP9 DPY19L4 DPY30 DPYSL5 DR1 DRAM1 DRAM2 DRAP1 DRC10 DRC12 DRC3
DRC9 DRG1 DRG2 DROSHA DSCAML1 DSN1 DST DSTYK DTD1 DTL DTNB DTWD1 DTWD2 DTX1 DUS1L DUS3L DUSP1 DUSP10 DUSP12 DUSP13B DUSP19 DUSP2 DUSP22 DUSP23 DUSP26
DUSP4 DUSP5 DUSP6 DUSP7 DUSP8 DVL2 DYNC1LI1 DYNC1LI2 DYNC2I1 DYNC2I2 DYNC2LI1 DYNLL1 DYNLRB1 DYNLT2 DYNLT2B DYNLT4 DYRK3 E2F1 E2F2 E2F3 E2F4 E2F6 E2F7 E4F1 EAPP
EARS2 EBF1 EBI3 ECE1 ECH1 ECI2 ECT2 EDC4 EDEM2 EDEM3 EDF1 EDN2 EEA1 EEF1AKMT2 EEF1AKMT4-ECE2 EEF1B2 EEF2 EEF2K EEFSEC EEIG1 EEPD1 EFCAB11 EFCAB7 EFEMP2 EFHC1
EFNA3 EFNA4 EFNB1 EFNB2 EFR3B EGFL7 EGFR EGLN2 EGR1 EGR3 EGR4 EHBP1L1 EHD1 EHD2 EHD4 EHMT1 EHMT2 EI24 EID1 EID2 EID2B EIF1 EIF1AD EIF1AX EIF1B
EIF2A EIF2AK2 EIF2AK3 EIF2B1 EIF2B2 EIF2B3 EIF2B4 EIF2B5 EIF2D EIF2S2 EIF2S3 EIF3G EIF3H EIF3J EIF3K EIF4A1 EIF4A2 EIF4A3 EIF4EBP2 EIF4EBP3 EIF4ENIF1 EIF4G2 EIF4H EIF5B EIF6
EIPR1 ELANE ELAPOR1 ELAVL1 ELAVL3 ELF2 ELF4 ELK1 ELK4 ELL ELL2 ELL3 ELMOD2 ELOF1 ELOVL1 ELOVL6 ELP1 EMC1 EMC4 EMC6 EMC7 EMC8 EMC9 EMD EME2
EMG1 EMID1 EMILIN1 EML1 EML2 EML3 EMP3 EMSY EMX1 ENAH ENDOG ENDOV ENG ENGASE ENO3 ENOPH1 ENPP3 ENTHD1 ENTPD2 ENTPD4 ENTPD6 ENTR1 ENTREP2 ENTREP3 EP300
EP400 EP400P1 EPB41 EPB41L4B EPC1 EPG5 EPHA6 EPHB2 EPHB3 EPN1 EPOP EPOR EPPK1 EPRS1 EPS15L1 EPS8 EPS8L1 ERAL1 ERBIN ERCC1 ERCC2 ERCC3 ERCC6L2 ERF ERG28
ERGIC2 ERI2 ERI3 ERICH4 ERICH6 ERLEC1 ERLIN2 ERMAP ERMARD ERMP1 ERP29 ERV3-1 ESAM ESCO1 ESF1 ESPL1 ESRRA ESS2 ESYT1 ETF1 ETFA ETFB ETFDH ETFRF1 ETHE1
ETV2 ETV3 ETV4 EXD1 EXD2 EXD3 EXO1 EXO5 EXOC2 EXOC3 EXOC3L1 EXOC5 EXOC7 EXOC8 EXOG EXOSC1 EXOSC4 EXOSC5 EXOSC6 EXOSC9 EXT1 EYA2 EYA3 F5 FAAP20
FAAP24 FADD FADS2 FAF1 FAHD1 FAIM2 FAM111A FAM114A2 FAM117A FAM117B FAM120AOS FAM131A FAM131C FAM133B FAM13A FAM13C FAM149B1 FAM161A FAM168A FAM168B FAM174A FAM187A FAM193A FAM193B FAM199X
FAM204A FAM220A FAM222A FAM227A FAM227B FAM228B FAM229B FAM234A FAM240C FAM24B FAM32A FAM3A FAM3C FAM43A FAM47E FAM50B FAM53A FAM53C FAM76A FAM76B FAM78A FAM89B FAM8A1 FAM91A1 FAN1
FANCA FANCC FANCD2 FANCE FANCI FANCM FAR1 FAR2 FAS FASN FASTK FASTKD1 FASTKD3 FASTKD5 FAT2 FBF1 FBL FBLN7 FBRS FBXL12 FBXL13 FBXL14 FBXL18 FBXL19 FBXL3
FBXL8 FBXL9P FBXO11 FBXO22 FBXO28 FBXO31 FBXO33 FBXO34 FBXO36 FBXO38 FBXO4 FBXO41 FBXO42 FBXO46 FBXO5 FBXO6 FBXO7 FBXW11 FBXW2 FBXW5 FBXW7 FBXW8 FCER2 FCGRT FCHO1
FCHO2 FCHSD2 FCMR FDX1 FDX2 FDXR FEM1A FEM1B FEM1C FERMT3 FGD2 FGD6 FGF1 FGF11 FGF17 FGF18 FGF21 FGF9 FGFR1OP2 FGFR2 FGFR4 FGFRL1 FH FHIP1A FHOD1
FIBCD1 FIBP FICD FIS1 FITM2 FKBP10 FKBP14 FKBP2 FKBP3 FKBP7 FKBP8 FLCN FLII FLOT1 FLT3LG FLYWCH1 FLYWCH2 FMC1 FMO5 FN1 FNBP4 FNDC4 FNDC5 FNDC8 FOS
FOSB FOSL1 FOSL2 FOXA3 FOXD1 FOXI3 FOXK2 FOXL1 FOXO3 FOXO6 FOXP4 FOXRED2 FRA10AC1 FRAT2 FRG1 FRMD3 FRMD8 FRS3 FSAF1 FSCN1 FSCN2 FSIP1 FSTL3 FTH1 FTL
FUBP1 FUCA1 FUCA2 FUS FUT1 FUT7 FUZ FXN FXR2 FXYD3 FXYD5 FXYD7 FYRD1 FYTTD1 FZD1 FZD2 FZD4 FZD5 FZD7 FZR1 G3BP2 G6PC3 GABARAP GABARAPL2 GABPB2
GABRA6 GADD45B GADD45G GADL1 GAK GALE GALK2 GALNS GALNT10 GALNT4 GALT GAMT GAN GANC GAPDH GAPVD1 GAR1 GARNL3 GARRE1 GARS1 GAS2L3 GATA6 GATAD2A GATAD2B GATB
GATC GATD1 GBA1 GCAT GCC2 GCDH GCH1 GCKR GCLM GCN1 GCSAM GCSH GDAP1 GDAP2 GDF11 GDF15 GDF5 GDF7 GDPD1 GDPD3 GDPD5 GDPGP1 GEM GEMIN5 GEMIN6
GEMIN7 GET4 GFER GFOD2 GFPT1 GGCT GGCX GGNBP2 GHDC GID4 GID8 GIGYF1 GIMAP1 GIMAP1-GIMAP5 GIMAP8 GIN1 GINM1 GINS3 GIPC1 GIPC2 GIPR GJB1 GK GLB1L GLCCI1
GLE1 GLI1 GLI4 GLIPR1 GLIPR1L1 GLIS2 GLMN GLRX3 GLS GLT8D1 GLYR1 GM2A GMCL1 GMEB1 GMEB2 GMIP GMPPA GMPPB GMPS GNA13 GNAI2 GNAI3 GNAO1 GNB1L GNB2
GNG10 GNG14 GNG3 GNGT2 GNPAT GNPNAT1 GNPTAB GNPTG GNS GOLGA2 GOLGA3 GOLGA5 GOLM2 GOLPH3 GOLPH3L GON7 GOPC GORASP1 GOSR1 GOSR2 GPATCH11 GPATCH2 GPATCH4 GPATCH8 GPBP1
GPBP1L1 GPD1 GPI GPKOW GPLD1 GPN2 GPN3 GPR108 GPR132 GPR137 GPR137C GPR146 GPR174 GPR183 GPR19 GPR20 GPR21 GPR63 GPR68 GPRC5A GPRC5B GPRIN1 GPSM1 GPSM3 GPT2
GPX4 GRAMD1B GRAMD2A GRAP2 GRB2 GRHPR GRIFIN GRIN3B GRIP2 GRK2 GRK4 GRK5 GRM8 GRN GRPEL2 GSE1 GSK3B GSPT1 GSTA4 GSTCD GSTM4 GSTP1 GSTZ1 GTF2A1 GTF2E1
GTF2H3 GTF2H4 GTF2I GTF3A GTF3C1 GTF3C2 GTF3C3 GTF3C4 GTF3C5 GTF3C6 GTPBP1 GTPBP2 GTPBP3 GTPBP6 GTSE1 GUCD1 GUF1 GUK1 GVQW3 GXYLT1 GYPC GZF1 H1-10 H1-2 H1-3
H1-4 H2AC11 H2AC20 H2AC21 H2AC25 H2AC4 H2AC6 H2AC7 H2AX H2AZ2 H2BC11 H2BC12 H2BC17 H2BC21 H2BC26 H2BC3 H2BC4 H2BC5 H2BC9 H3C1 H4C1 H6PD HACD3 HACE1 HADHA
HAGH HAGHL HAPSTR1 HARBI1 HARS2 HASPIN HAUS2 HAUS3 HAUS4 HAUS8 HAX1 HBA1 HBEGF HBP1 HCAR1 HCN3 HCST HDAC1 HDAC11 HDAC3 HDAC5 HDHD3 HEATR1 HEATR5A HEBP1
HECTD1 HECTD3 HECTD4 HELB HELQ HELZ HEMK1 HEMK2 HERC1 HERC5 HERPUD1 HES1 HES4 HES7 HESX1 HEXIM1 HEY1 HEY2 HGFAC HGH1 HHEX HIBADH HIC1 HIF1A HIKESHI
HILPDA HINFP HIP1 HIPK1 HIPK4 HJURP HJV HLA-B HLA-DMA HLA-DMB HLA-DOA HLA-DRA HLF HLTF HM13 HMBOX1 HMCES HMG20B HMGA1 HMGB1 HMGCL HMGCS1 HMGN4 HMGXB4 HMHB1
HMOX2 HMSD HMX3 HNF4G HNRNPA0 HNRNPA1 HNRNPAB HNRNPC HNRNPH3 HNRNPK HNRNPL HNRNPLL HNRNPM HNRNPR HNRNPUL1 HNRNPUL2 HNRNPUL2-BSCL2 HOMER1 HOMER3 HOOK1 HOOK2 HORMAD2 HOXA5 HOXA6 HOXB5
HOXC12 HOXC13 HOXC4 HOXC5 HP1BP3 HPCAL1 HPDL HPF1 HPN HPS1 HPS3 HPS4 HPS6 HPSE2 HRAS HRCT1 HRH3 HROB HS1BP3 HSBP1L1 HSCB HSD17B11 HSD17B14 HSD17B4 HSD3B7
HSDL2 HSF2BP HSF4 HSP90AA1 HSP90B1 HSPA14 HSPA1A HSPA1B HSPA1L HSPA4 HSPA5 HSPA6 HSPB1 HSPB6 HSPBAP1 HSPBP1 HSPE1 HSPE1-MOB4 HTATIP2 HTD2 HUS1 HYAL3 HYCC2 HYKK HYOU1
IARS1 IBA57 ICAM1 ICAM2 ICAM3 ICAM4 ICE2 ICMT ID1 IDE IDH1 IDH3A IDH3B IDI1 IDUA IER2 IER3 IER3IP1 IER5 IER5L IFI27L1 IFI30 IFI35 IFNLR1 IFT140
IFT20 IFT27 IFT38 IFT52 IFT56 IFT57 IFT81 IGF1 IGF1R IGF2BP1 IGF2BP3 IGFBP3 IGHA1 IGHA2 IGHMBP2 IGHV3-48 IGLJ5 IGLV4-60 IGLV6-57 IGSF3 IGSF8 IGSF9B IKBIP IKBKB IKZF3
IKZF4 IKZF5 IL10RA IL12RB1 IL17C IL17RA IL17RC IL1RAP IL2 IL21R IL23A IL27 IL2RA IL40 IL4I1 IL4R IL5RA IL6 IL6R IL6ST IL7 IL9R ILF2 ILF3 ILK
ILRUN IMMP2L IMP4 IMPDH2 INAFM1 INAFM2 INAVA INCA1 ING1 ING2 ING4 INKA1 INKA2 INO80 INO80B INO80B-WBP1 INO80C INO80D INPP4A INPP5E INPP5K INPPL1 INSIG2 INSM2 INTS1
INTS11 INTS13 INTS15 INTS2 INTS3 INTS4 INTS5 INTS6L INTS9 IPO11 IPO13 IPO4 IPO8 IPO9 IPPK IQCC IQCE IQCH IQGAP1 IQGAP2 IQSEC1 IRAK1BP1 IRAK4 IRF1 IRF2
IRF2BP1 IRF2BP2 IRF2BPL IRF3 IRF4 IRF5 IRGQ IRS2 ISCA2 ISCU ISG15 ISG20L2 ISL2 ISLR ISM1 ISOC1 ISOC2 IST1 ISY1 ITFG2 ITGA1 ITGA3 ITGA4 ITGA7 ITGAL
ITGAX ITGB1BP1 ITGB2 ITGB3BP ITGB5 ITGB7 ITGB8 ITK ITPK1 ITPKA ITPKC ITPR1 ITPR2 ITPRIPL1 ITPRIPL2 ITSN1 ITSN2 IVD IVNS1ABP IZUMO4 JADE1 JAG1 JAGN1 JAK1 JAK3
JARID2 JKAMP JMJD4 JMJD6 JMJD7 JMJD8 JOSD2 JPH2 JPT2 JRK JRKL JSRP1 JUN JUNB JUND KANK3 KANSL1 KANSL1L KANSL2 KANTR KAT14 KAT5 KAT6A KAT7 KATNB1
KATNBL1 KATNIP KAZALD1 KBTBD4 KCMF1 KCNAB3 KCNC3 KCNC4 KCNG3 KCNH3 KCNH4 KCNIP2 KCNMB1 KCNMB4 KCNN1 KCNQ5 KCNT1 KCTD1 KCTD10 KCTD11 KCTD15 KCTD16 KCTD21 KCTD5 KCTD6
KCTD7 KCTD9 KDELR1 KDELR2 KDELR3 KDM1A KDM1B KDM2A KDM3B KDM4B KDM5B KDM5C KDM6A KDM7A KDM8 KDSR KHDC4 KHDRBS1 KHDRBS3 KHK KHSRP KIAA0319L KIAA0513 KIAA0753 KIAA1143
KIAA1191 KIAA1549 KIAA1586 KIAA1671 KIAA1958 KIAA2013 KIF11 KIF15 KIF16B KIF18A KIF18B KIF19 KIF1B KIF20B KIF21A KIF22 KIF2A KIF2C KIF3A KIF3C KIF4A KIFC1 KISS1R KLF10 KLF11
KLF13 KLF14 KLF16 KLF2 KLF6 KLF7 KLHDC10 KLHDC2 KLHDC3 KLHDC9 KLHL11 KLHL17 KLHL18 KLHL20 KLHL22 KLHL24 KLHL26 KLHL27 KLHL32 KLHL36 KLHL5 KLHL6 KLHL7 KLHL9 KLK10
KLK15 KLLN KLRG1 KMT2A KMT2B KMT2D KMT2E KMT5B KMT5C KNL1 KNOP1 KNTC1 KPNA4 KPNB1 KPTN KRABD5 KRAS KRCC1 KREMEN2 KRI1 KRR1 KRT1 KRT15 KRT17 KRT85
KRTAP5-10 KSR1 KXD1 KYAT1 KYAT3 LACTB LAD1 LAGE3 LAMA3 LAMA5 LAMP1 LAMTOR1 LAMTOR2 LAMTOR4 LAMTOR5 LAPTM5 LARP4B LARS1 LARS2 LAS1L LASP1 LAT LATS2 LAX1 LBH
LCA5 LCA5L LCE3A LCK LCMT1 LCN12 LCN15 LCN8 LCNL1 LCORL LCTL LDAH LDB1 LDLRAP1 LEFTY1 LEMD2 LENG1 LENG8 LEO1 LEPR LETMD1 LGALS12 LGMN LIAT1 LIG3
LIG4 LILRB1 LIMA1 LIMD1 LIMK2 LIMS1 LIN52 LIN54 LIN7B LINC02898 LINC03040 LIPT1 LIX1 LLGL2 LLPH LMBR1 LMBRD1 LMBRD2 LMCD1 LMF2 LMLN LMNB1 LMNB2 LMO4 LMTK2
LNP1 LNPEP LNX1 LOC112694756 LONP1 LONP2 LONRF1 LOXL4 LPCAT1 LPCAT3 LPCAT4 LPGAT1 LPIN1 LPIN3 LPXN LRBA LRCH4 LRFN1 LRFN4 LRIG2 LRMDA LRP10 LRP12 LRP1B LRP2BP
LRP3 LRP8 LRPPRC LRRC14 LRRC23 LRRC24 LRRC25 LRRC26 LRRC27 LRRC32 LRRC34 LRRC37B LRRC45 LRRC46 LRRC47 LRRC56 LRRC57 LRRC58 LRRC59 LRRC8A LRRC8B LRRK1 LRSAM1 LRWD1 LSG1
LSM10 LSM14B LSM5 LSM7 LSP1 LSR LSS LST1 LTAP1 LTN1 LUC7L2 LUC7L3 LXN LY6E LY6G6D LY6G6E LY75 LY86 LY9 LYL1 LYN LYRM4 LYSET LYSMD1 LYSMD3
LZIC LZTFL1 LZTR1 LZTS2 LZTS3 M6PR MACC1 MACIR MACO1 MADCAM1 MAEA MAF1 MAFA MAFB MAFG MAGI3 MAGOH MAGT1 MAJIN MAMDC4 MAML1 MAML2 MAML3 MAN1A2 MAN1B1
MAN1C1 MAN2A1 MAN2C1 MANBAL MANF MAOA MAP1A MAP1LC3B MAP2K1 MAP2K2 MAP2K3 MAP2K4 MAP2K7 MAP3K1 MAP3K10 MAP3K12 MAP3K14 MAP3K3 MAP3K5 MAP3K8 MAP3K9 MAP4 MAP6D1 MAPK1 MAPK11
MAPK14 MAPK1IP1L MAPK8IP3 MAPK9 MAPKAP1 MAPKAPK5 MAPKBP1 MAPRE1 MAPRE3 MARCHF5 MARCHF6 MARCHF8 MARCKS MARCKSL1 MARK2 MARK3 MARK4 MARS2 MASP1 MAST2 MAST3 MASTL MAT2A MATCAP1 MATK
MATN1 MATR3 MAU2 MAZ MB21D2 MBD2 MBD4 MBD5 MBD6 MBLAC2 MBNL3 MBOAT7 MBTD1 MBTPS1 MC5R MCAM MCAT MCCC2 MCEE MCF2L2 MCFD2 MCIDAS MCL1 MCM10 MCM2
MCM3AP MCM4 MCM5 MCM7 MCM8 MCMBP MCOLN1 MCRIP1 MCRIP2 MCTP2 MCUB MCUR1 MDH1B MDH2 MDK MDM2 MDM4 MDP1 ME1 MEAF6 MEAK7 MED1 MED10 MED11 MED13L
MED14 MED16 MED18 MED19 MED20 MED22 MED23 MED24 MED25 MED29 MED4 MED8 MED9 MEF2B MEF2D MEGF8 MEGF9 MEIS2 MELK MELTF MEMO1 MEOX1 MEPCE MERTK MESD
MESP2 METAP1 METTL13 METTL14 METTL15 METTL23 METTL25 METTL26 METTL5 MEX3B MFF MFN1 MFNG MFSD12 MFSD6 MGA MGAT3 MGAT5 MGAT5B MGME1 MGRN1 MGST3 MIB1 MIB2 MICAL3
MICALL2 MICB MICU1 MICU2 MICU3 MIF4GD MIGA2 MIIP MIMS1 MINDY1 MIOS MIPEP MIPOL1 MIR1915HG MIS18A MIS18BP1 MISO1 MISP MISP3 MITD1 MIX23 MKKS MKLN1 MKNK1 MKNK2
MKRN2 MLEC MLKL MLLT1 MLLT6 MLX MLXIPL MMADHC MMEL1 MMP11 MMP23B MMP28 MNAT1 MND1 MNT MNX1 MOAP1 MOB1A MOB1B MOB3A MOB3C MOCS3 MOG MOGS MON2
MORC2 MORC3 MORN1 MORN2 MORN4 MPC1 MPHOSPH10 MPHOSPH8 MPLKIP MPND MPRIP MPV17L2 MRGBP MRI1 MRM1 MRM3 MROH1 MROH5 MRPL10 MRPL11 MRPL12 MRPL16 MRPL17 MRPL18 MRPL2
MRPL20 MRPL21 MRPL28 MRPL3 MRPL30 MRPL33 MRPL34 MRPL39 MRPL4 MRPL43 MRPL44 MRPL49 MRPL50 MRPL51 MRPL52 MRPL54 MRPL55 MRPL57 MRPL58 MRPL9 MRPS10 MRPS12 MRPS14 MRPS15 MRPS16
MRPS18A MRPS18C MRPS2 MRPS23 MRPS25 MRPS31 MRPS34 MRPS35 MRPS6 MRPS7 MRRF MRS2 MRTFA MRTFB MS4A1 MS4A14 MS4A7 MSANTD3 MSH5 MSMO1 MSMP MSRB3 MST1R MT1M MT1X
MTA2 MTBP MTCH1 MTCH2 MTCL1 MTCL2 MTDH MTERF1 MTERF3 MTERF4 MTF1 MTF2 MTFMT MTFP1 MTFR2 MTG2 MTHFD1L MTHFD2 MTHFS MTHFSD MTIF2 MTIF3 MTMR10 MTMR12 MTMR14
MTMR4 MTMR8 MTMR9 MTR MTRF1L MTTP MTUS1 MTX1 MUC1 MVD MVK MX1 MX2 MXD4 MXI1 MYB MYBL2 MYBPC2 MYC MYCBP2 MYG1 MYH10 MYH11 MYH9 MYL11
MYL12A MYL12B MYL6 MYLIP MYO10 MYO18A MYO19 MYO1D MYO1E MYO1G MYO5A MYO9B MYOF MYPOP MZB1 MZT1 MZT2A MZT2B N4BP2 NAA15 NAA16 NAA30 NAA35 NAA38 NAA40
